# regulation of plasma membrane sterol distribution

Organism: Macaca mulatta
Source: Gene Ontology annotations
Aspect: biological process
Evidence codes: IEA electronic annotation

Any process that modulates the proportions or spatial arrangement of sterols in the plasma membrane.

Genes annotated directly (1):
- ARV1 (ARV1 homolog, fatty acid homeostasis modulator): involved in, IEA

Identifier: GO:0097036
Parent terms: is a plasma membrane organization; is a regulation of membrane lipid distribution
